Disease: intestinal pseudoobstruction, neuronal, chronic idiopathic, X-linked
Species: Homo sapiens
Database: GenCC gene-disease validity submissions
Identifier: MONDO:0010232

Genes (1):
- FLNA (filamin A): strong (x-linked, Labcorp Genetics (formerly Invitae)) PMID:17357080 PMID:23037936; definitive (x-linked, G2P) PMID:8644737 PMID:18854860
